# abnormality of cardiovascular system physiology

Organism: Homo sapiens
Source: Harmonizome dataset HPO Gene-Disease Associations
Set type: phenotype
Association: gene-phenotype associations by mapping disease genes to disease phenotypes
Measurement: association by data aggregation

Abnormal functionality of the cardiovascular system. (Human Phenotype Ontology, HP_0011025)

Genes (541):
A2ML1, AAAS, ABCA12, ABCC6, ABCC9, ACAD9, ACADVL, ACE, ACTC1, ACVRL1, ADA2, ADAM17, ADAMTSL2, ADCY5, AGGF1, AGT, AGTR1, AGXT, AIP, AKAP9, AKT1, AKT2, ALDOB, ALMS1, ALPL,
ANK2, APC, APOA1, APP, ARHGAP31, ARL6, ARMC5, ARVCF, ATOH7, ATP7A, AVPR2, BAG3, BANF1, BAZ1B, BBIP1, BBS1, BBS10, BBS12, BBS2, BBS4, BBS5, BBS7, BBS9, BEST1, BMP2,
BMPR1A, BMPR2, BRAF, BRAT1, C4A, CACNA1C, CACNA1D, CACNB2, CALM1, CALR, CAPN5, CASQ2, CASR, CAV1, CAV3, CAVIN1, CBS, CC2D2A, CCN2, CCR6, CD2AP, CDKL5, CEP164, CEP290, CISD2,
CLCF1, CLCNKB, CLDN1, CLIC2, CLIP2, CNBP, COL1A1, COL1A2, COL3A1, COL4A1, COL4A2, COL4A3, COL4A4, COL4A5, COL5A1, COL5A2, COMT, COX7B, CP, CPOX, CPT1A, CPT2, CREBBP, CRLF1, CSRP3,
CST3, CTC1, CTLA4, CTNNA3, CTNNB1, CTNS, CTSH, CUL3, CYP11B1, CYP11B2, CYP17A1, CYP21A2, CYP7B1, DBH, DCAF17, DCTN1, DDC, DES, DGUOK, DIS3L2, DMD, DMPK, DNAJC19, DNM2, DOCK6,
DOCK8, DPP6, DSC2, DSG2, DSP, DST, DTNA, DYRK1B, EDA, EDA2R, EFEMP2, ELAC2, ELN, ELP1, EMD, ENG, ENPP1, EOGT, EPCAM, EPG5, ERCC4, ERCC6, ERCC8, EYA4, F10,
F13A1, F2, F5, F7, F8, F9, FAH, FBLN5, FBN1, FBP1, FBXL4, FGA, FGB, FGD1, FGF23, FGFR2, FGFR3, FGG, FHL1, FLNA, FMO3, FMR1, FN1, FOXC2, FOXF1,
FOXG1, FTL, FUZ, FXN, FZD4, G6PC1, GAA, GATA1, GATA2, GATAD1, GBA1, GBE1, GCDH, GCM2, GDF2, GFI1B, GGCX, GJA1, GJA5, GLA, GLB1, GLUL, GMPPA, GMPPB, GNA11,
GNAI2, GNAQ, GNAS, GNPTAB, GP1BB, GPC3, GPC4, GPD1L, GPX4, GREM1, GTF2I, GTF2IRD1, GUCY1A1, GYG1, H19, HADHA, HADHB, HBA1, HBA2, HBB, HCCS, HCN4, HCRT, HDAC4, HEXB,
HFE, HGD, HIRA, HLA-B, HLA-DPB1, HLA-DQB1, HLA-DRB1, HMBS, HPGD, HPS1, HPSE2, HRAS, HSD11B2, HSD3B7, HSPG2, IDS, IDUA, IFT27, IGHV4-34, IKBKG, IL10, IL10RA, IL12B, IL12RB2, IL23R,
INPP5E, INVS, IQCB1, IRF5, ISCU, ITGA2B, ITGA8, ITGB3, IVD, JAK2, JPH2, JUP, KAT6B, KCNA5, KCNE1, KCNE2, KCNE3, KCNH2, KCNJ1, KCNJ2, KCNJ5, KCNQ1, KCTD1, KIF1B, KIT,
KLHL3, KLLN, KRAS, KRIT1, LAMB2, LAMP2, LBR, LDB3, LEMD3, LIMK1, LMNA, LMNB1, LMX1B, LRIG2, LRP5, LRRFIP2, LYST, LYZ, LZTFL1, MAFB, MAMLD1, MECP2, MEFV, MGME1, MKKS,
MKS1, MLH1, MLH3, MLX, MMUT, MOG, MPL, MSH2, MSH6, MT-ATP8, MT-CO1, MT-CO2, MT-CO3, MT-ND1, MT-ND4, MT-ND5, MT-ND6, MT-TE, MT-TF, MT-TH, MT-TK, MT-TL1, MT-TQ, MT-TS1, MT-TS2,
MT-TW, MTFMT, MTM1, MTO1, MUC1, MVK, MYD88, MYH7, MYH9, MYL2, MYLK2, MYOZ2, NAA10, NEXN, NF1, NKX2-5, NME1, NOD2, NOTCH1, NOTCH3, NPHP1, NPHP3, NPHP4, NPPA, NR3C1,
NR3C2, NRAS, NTNG1, NTRK1, NUP155, OFD1, P2RY11, PAX2, PAX8, PCCA, PCCB, PDCD10, PDE11A, PDE8B, PDGFRA, PEX1, PEX10, PEX11B, PEX12, PEX13, PEX14, PEX16, PEX19, PEX2, PEX26,
PEX3, PEX5, PEX6, PEX7, PGM1, PHYH, PIGM, PIK3CA, PKHD1, PKP2, PLAU, PLIN1, PLN, PLOD1, PMS1, PMS2, PNMT, POLG2, POMT2, POU6F2, PPARG, PPOX, PPP1R3A, PRDM16, PRKACA,
PRKAG2, PRKAR1A, PRKCSH, PROC, PRPS1, PRTN3, PSEN1, PSEN2, PSMB8, PTEN, PTGIS, PTPN11, PTPN22, RAB3GAP2, RAF1, RASA1, RB1, RBM20, RBPJ, REN, RET, RFC2, RHBDF2, RIT1, RMRP,
RPGRIP1L, RPL11, RPL15, RPL26, RPL35A, RPL5, RPS10, RPS17, RPS19, RPS24, RPS26, RPS29, RPS7, RRM2B, RYR1, RYR2, SALL4, SCARB2, SCN1B, SCN3B, SCN4A, SCN4B, SCN5A, SCN9A, SCNN1A,
SCNN1B, SCNN1G, SDCCAG8, SDHA, SDHB, SDHC, SDHD, SEC63, SERPINA6, SERPINF2, SGCD, SH2B3, SLC12A1, SLC17A5, SLC19A2, SLC22A5, SLC25A20, SLC2A10, SLC37A4, SLC52A2, SLC52A3, SLCO2A1, SMAD3, SMAD4, SMARCAL1,
SNAP29, SNCA, SNTA1, SOS1, SOX10, SSTR5, STAT4, STK11, SYNE2, TAFAZZIN, TBL2, TBX1, TBX3, TBX5, TEK, TET2, TF, TGFB3, TGFBR1, TGFBR2, THPO, TJP2, TLL1, TLR4, TMEM237,
TMEM43, TMEM67, TMEM70, TMPO, TNFRSF11B, TNFSF4, TNNI3, TNNT2, TNXB, TPI1, TPM1, TRDN, TREX1, TRIM32, TRIM37, TRPM4, TSC1, TSC2, TSHR, TSPYL1, TTC8, TTN, TTPA, TTR, TWNK,
UFD1, UROD, UTP4, VANGL1, VHL, VWF, WAS, WDPCP, WFS1, WIPF1, WNK1, WNK4, WRN, WT1, XPNPEP3, ZNF365

Link: http://compbio.charite.de/hpoweb/showterm?id=HP:0011025
